GO term: mRNA regulatory element binding translation repressor activity
Species: Macaca mulatta
Database: Gene Ontology annotations
Description: Antagonizes the ribosome-mediated translation of mRNA into a polypeptide via direct binding (through a selective and non-covalent interaction) to nucleic acid.
Identifier: GO:0000900
Synonyms: translation repressor activity, mRNA regulatory element binding
Parent terms: is a translation repressor activity
Aspect: molecular function
Evidence codes: IBA biological aspect of ancestor; IEA electronic annotation

Genes annotated directly: enables, IEA (8):
A0A1D5Q2R6, ACO1, IREB2, PAIP2, PAIP2B, SHMT1, TYMS, ZNF540

Genes annotated directly: enables, IBA (8):
CPEB2, ZFP36, GIGYF2, CPEB3, CPEB4, CPEB1, ZFP36L2, ZFP36L1
